Organism: Homo sapiens
Source: Gene Ontology annotations
Aspect: biological process
Evidence codes: IBA biological aspect of ancestor; IDA direct assay; IEA electronic annotation; IMP mutant phenotype

Genes annotated directly (6):
- RRM2 (ribonucleotide reductase regulatory subunit M2): involved in, IEA
- RRM1 (ribonucleotide reductase catalytic subunit M1): involved in, IEA
- TYMS (thymidylate synthetase): involved in, IDA PMID:11278511; IDA PMID:15093541; IDA PMID:8845352; IEA; 1 more
- SHMT1 (serine hydroxymethyltransferase 1): involved in, IDA PMID:22235121; IEA
- DCTD (dCMP deaminase): involved in, IBA
- DUT (deoxyuridine triphosphatase): acts upstream of or within, IDA PMID:10952785; IMP PMID:15322254 | involved in, IDA PMID:10952785; IDA PMID:15322254

Further genes annotated to more specific terms (1):
TK1

GO term: dTMP biosynthetic process
The chemical reactions and pathways resulting in the formation of dTMP, deoxyribosylthymine monophosphate (2'-deoxyribosylthymine 5'-phosphate).
Identifier: GO:0006231
Synonyms: dTMP anabolism; dTMP biosynthesis; dTMP formation; dTMP synthesis
Parent terms: is a pyrimidine deoxyribonucleoside monophosphate biosynthetic process; is a pyrimidine deoxyribonucleotide biosynthetic process; is a dTMP metabolic process
Child terms with annotated genes: dTMP salvage (1)
